# respiratory chain complex IV

Organism: Bos taurus
Source: Gene Ontology annotations
Aspect: cellular component
Evidence codes: IBA biological aspect of ancestor; IDA direct assay; IEA electronic annotation; ISS sequence or structural similarity; TAS traceable author statement

A part of the respiratory chain, containing the 13 polypeptide subunits of cytochrome c oxidase, including cytochrome a and cytochrome a3. Catalyzes the oxidation of reduced cytochrome c by dioxygen (O2).

Genes annotated directly (15):
- COX2 (cytochrome c oxidase subunit II): part of, IDA PMID:8638158; ISS; IBA; IEA
- COX4I1 (cytochrome c oxidase subunit 4I1): part of, IDA PMID:8638158; IEA; IBA
- COX4I2 (cytochrome c oxidase subunit 4I2): part of, TAS PMID:11311561; IEA; IBA
- COX5A (cytochrome c oxidase subunit 5A): part of, IDA PMID:8638158; IEA; IBA
- COX5B (cytochrome c oxidase subunit 5B): part of, IDA PMID:8638158; IEA; IBA
- COX6A2 (cytochrome c oxidase subunit 6A2): part of, IDA PMID:8638158; IBA; IEA
- COX6B1 (cytochrome c oxidase subunit 6B1): part of, IDA PMID:8638158; IEA; IBA
- COX6C (cytochrome c oxidase subunit 6C): part of, IDA PMID:8638158
- COX7A1 (cytochrome c oxidase subunit 7A1): part of, IDA PMID:8638158; IEA
- COX7B (cytochrome c oxidase subunit 7B): part of, IDA PMID:8638158; IBA
- COX7C (cytochrome c oxidase subunit 7C): part of, IDA PMID:8638158; IEA; IBA
- COX8B (cytochrome c oxidase subunit 8B): part of, IDA PMID:8638158; IEA; IBA
- COXFA4 (cytochrome c oxidase associated subunit FA4): part of, ISS; IBA
- MT-CO1: part of, IDA PMID:8638158; IEA; ISS; IBA
- MT-CO3: part of, IDA PMID:8638158; ISS; IEA

Genes annotated directly: part of, IEA (12):
A0A3Q1M1C3, COX7A2, COX7A2L, LOC132343906, COX3, LOC132346172, LOC132344161, LOC132343845, COX6B2, A0A3Q1LGX7, LOC101903567, A0ABI0NMN6

Genes annotated directly: part of, IBA (4):
A0A3Q1LKB8, A0A3Q1LTU9, A0A3Q1M6L2, COX6A1

Genes annotated directly: part of, IEA; IBA (7):
- A0A3Q1M132
- A0A3Q1MZQ1
- COX1 (cytochrome c oxidase subunit I)
- COX8A (cytochrome c oxidase subunit 8A)
- E1BAV7
- LOC101906743 (cytochrome c oxidase subunit 7C, mitochondrial)
- LOC783202 (cytochrome c oxidase subunit 8A, mitochondrial)

Identifier: GO:0045277
Synonyms: cytochrome c oxidase complex
Parent terms: is a cytochrome complex; is a respiratory chain complex; is a transmembrane transporter complex; is a oxidoreductase complex
